Organism: Homo sapiens
Source: Harmonizome dataset NURSA Protein Complexes
Set type: protein complex
Association: protein-protein complex associations by identification of protein in complex recovered using IP-MS
Measurement: protein complex by immuno-precipitation followed by mass spectrometry

Genes (65):
- ACTC1 (actin alpha cardiac muscle 1)
- AHNAK (AHNAK nucleoprotein)
- CCT8 (chaperonin containing TCP1 subunit 8)
- CLTC (clathrin heavy chain)
- CPSF6 (cleavage and polyadenylation specific factor 6)
- DCD (dermcidin)
- DLD (dihydrolipoamide dehydrogenase)
- DLST (dihydrolipoamide S-succinyltransferase)
- DSG1 (desmoglein 1)
- DSP (desmoplakin)
- EEF1A1 (eukaryotic translation elongation factor 1 alpha 1)
- EEF1A2 (eukaryotic translation elongation factor 1 alpha 2)
- EEF1D (eukaryotic translation elongation factor 1 delta)
- ELP4 (elongator acetyltransferase complex subunit 4)
- ELP6 (elongator acetyltransferase complex subunit 6)
- FOCAD (focadhesin)
- H2AC8 (H2A clustered histone 8)
- HNRNPC (heterogeneous nuclear ribonucleoprotein C)
- HNRNPK (heterogeneous nuclear ribonucleoprotein K)
- HNRNPU (heterogeneous nuclear ribonucleoprotein U)
- HRNR (hornerin)
- HSP90AA1 (heat shock protein 90 alpha family class A member 1)
- HSPA1B (heat shock protein family A (Hsp70) member 1B)
- HSPA5 (heat shock protein family A (Hsp70) member 5)
- HSPA6 (heat shock protein family A (Hsp70) member 6)
- HSPA8 (heat shock protein family A (Hsp70) member 8)
- HSPA9 (heat shock protein family A (Hsp70) member 9)
- INO80 (INO80 complex ATPase subunit)
- KGD4 (alpha-ketoglutarate dehydrogenase subunit 4)
- LYZ (lysozyme)
- MATR3 (matrin 3)
- MOB1A (MOB kinase activator 1A)
- NUDT21 (nudix hydrolase 21)
- NUMA1 (nuclear mitotic apparatus protein 1)
- OGDH (oxoglutarate dehydrogenase)
- OGDHL (oxoglutarate dehydrogenase L)
- P3H1 (prolyl 3-hydroxylase 1)
- PABPC4 (poly(A) binding protein cytoplasmic 4)
- PARP1 (poly(ADP-ribose) polymerase 1)
- PCBP1 (poly(rC) binding protein 1)
- PCBP2 (poly(rC) binding protein 2)
- PDIA6 (protein disulfide isomerase family A member 6)
- PLOD3 (procollagen-lysine,2-oxoglutarate 5-dioxygenase 3)
- PPIB (peptidylprolyl isomerase B)
- PUF60 (poly(U) binding splicing factor 60)
- RBBP4 (RB binding protein 4, chromatin remodeling factor)
- RBP7 (retinol binding protein 7)
- RFC4 (replication factor C subunit 4)
- RFC5 (replication factor C subunit 5)
- RPL10A (ribosomal protein L10a)
- RPL3 (ribosomal protein L3)
- RPL7 (ribosomal protein L7)
- RUVBL1 (RuvB like AAA ATPase 1)
- SLC25A13 (solute carrier family 25 member 13)
- TARDBP (TAR DNA binding protein)
- TOP2A (DNA topoisomerase II alpha)
- TRIM21 (tripartite motif containing 21)
- TRIP12 (thyroid hormone receptor interactor 12)
- TUBA1B (tubulin alpha 1b)
- TUBA3E (tubulin alpha 3e)
- TUBB (tubulin beta class I)
- TUBB6 (tubulin beta 6 class V)
- U2AF1 (U2 small nuclear RNA auxiliary factor 1)
- VIM (vimentin)
- ZBTB43 (zinc finger and BTB domain containing 43)

Set: BL2275 (MKRN1)
